Set: tubulin complex assembly (GO:0007021)
Species: Drosophila melanogaster
Database: FlyEnrichr library GO Biological Process GeneRIF Predicted zscore
Set type: genes predicted for the term from their co-expression with genes already linked to it

Genes (10):
Marcal1, Nup154, dup, CoRest, Ran, Incenp, feo, Klp67A, polybromo, rig
